# regulation of mitotic metaphase/anaphase transition

Organism: Xenopus laevis
Source: Gene Ontology annotations
Aspect: biological process
Evidence codes: IEA electronic annotation

Any process that modulates the frequency, rate or extent of the cell cycle process in which a cell progresses from metaphase to anaphase during mitosis, triggered by the activation of the anaphase promoting complex by Cdc20/Sleepy homolog which results in the degradation of Securin.

Genes annotated directly (2):
- anapc4.L (anaphase promoting complex subunit 4 L homeolog): acts upstream of or within, IEA
- cenpe.L (centromere protein E L homeolog): acts upstream of or within, IEA

Further genes annotated to more specific terms (21):
- anapc15.L (anaphase promoting complex subunit 15 L homeolog)
- atm.L (ATM serine/threonine kinase L homeolog)
- bub1.L (BUB1 mitotic checkpoint serine/threonine kinase L homeolog)
- bub1b.L (BUB1B, mitotic checkpoint serine/threonine kinase L homeolog)
- cul3.L (cullin 3 L homeolog)
- cul3.S (cullin 3 S homeolog)
- dusp1.L (dual specificity phosphatase 1 L homeolog)
- dusp1.S (dual specificity phosphatase 1 S homeolog)
- fbxo5.L (F-box protein 5 L homeolog)
- fbxo5.S (F-box protein 5 S homeolog)
- kntc1.L (kinetochore associated 1 L homeolog)
- mad1l1.L (mitotic arrest deficient 1 like 1 L homeolog)
- ndc80.S (NDC80 kinetochore complex component S homeolog)
- nsmce2.L (NSE2 (MMS21) homolog, SMC5-SMC6 complex SUMO ligasee L homeolog)
- plk1.S (polo like kinase 1 S homeolog)
- spdl1.L (spindle apparatus coiled-coil protein 1 L homeolog)
- spdl1.S (spindle apparatus coiled-coil protein 1 S homeolog)
- tpr.S (translocated promoter region, nuclear basket protein S homeolog)
- znf207.S (zinc finger protein 207 S homeolog)
- zw10.L (zw10 kinetochore protein L homeolog)
- zwilch.S (zwilch kinetochore protein S homeolog)

Identifier: GO:0030071
Parent terms: is a regulation of mitotic cell cycle phase transition; is a regulation of metaphase/anaphase transition of cell cycle
Regulates: regulates metaphase/anaphase transition of mitotic cell cycle
Child terms with annotated genes: negative regulation of mitotic metaphase/anaphase transition (13); positive regulation of mitotic metaphase/anaphase transition (4); regulation of mitotic cell cycle spindle assembly checkpoint (5)
